Organism: Homo sapiens
Source: Enrichr library Rummagene kinases
Set type: gene sets mined from supplementary tables of open-access papers
Resource: https://rummagene.com/

Genes (18):
- AKT1 (AKT serine/threonine kinase 1)
- AKT2 (AKT serine/threonine kinase 2)
- BRAF (B-Raf proto-oncogene, serine/threonine kinase)
- CDK4 (cyclin dependent kinase 4)
- EGFR (epidermal growth factor receptor)
- ERBB2 (erb-b2 receptor tyrosine kinase 2)
- FGFR1 (fibroblast growth factor receptor 1)
- FGFR3 (fibroblast growth factor receptor 3)
- FLT3 (fms related receptor tyrosine kinase 3)
- HRAS (HRas proto-oncogene, GTPase)
- JAK2 (Janus kinase 2)
- KIT (KIT proto-oncogene, receptor tyrosine kinase)
- KRAS (KRas proto-oncogene, GTPase)
- MET (MET proto-oncogene, receptor tyrosine kinase)
- NRAS (NRAS proto-oncogene, GTPase)
- PDGFRA (platelet derived growth factor receptor alpha)
- PIK3CA (phosphatidylinositol-4,5-bisphosphate 3-kinase catalytic subunit alpha)
- RET (ret proto-oncogene)

Gene set: PMC6558499-CAM4-8-3120-s001.doc-0-ABL1 ABL1
Study: PMC6558499
